Organism: Homo sapiens
Source: Harmonizome dataset GAD Gene-Disease Associations
Set type: disease
Association: gene-disease associations curated from genetic association studies
Measurement: genetic association by data aggregation from genome-wide association and other genetic association studies

Genes (7):
- GSTM1 (glutathione S-transferase mu 1)
- HLA-B (major histocompatibility complex, class I, B)
- HLA-C (major histocompatibility complex, class I, C)
- ACE (angiotensin I converting enzyme)
- HLA-A (major histocompatibility complex, class I, A)
- HLA-DRB1 (major histocompatibility complex, class II, DR beta 1)
- HLA-DQB1 (major histocompatibility complex, class II, DQ beta 1)

Set: maternal microchimerism
disease cluster belonging to disease group other (Genetic Association Database)
